Disease: sclerosteosis 2
Species: Drosophila melanogaster
Database: Alliance of Genome Resources disease annotations
Description: A sclerosteosis that has material basis in heterozygous or homozygous mutation in the LRP4 gene on chromosome 11p11.
Identifier: DOID:0060757
Synonyms: SOST2
Parent terms: is a autosomal dominant disease; is a autosomal recessive disease; is a sclerosteosis
Evidence codes: IEA electronic annotation

Associated genes (1):
- Lrp4 (LDL receptor related protein 4): implicated via orthology, IEA based on LRP4 (Hsa), Lrp4 (Mmu)
